Organism: Homo sapiens
Source: DisGeNET, all sources
Class: Neoplastic Process

Score 0.3 or more (14):
- KIT (KIT proto-oncogene, receptor tyrosine kinase)
- FGFR3 (fibroblast growth factor receptor 3)
- STK11 (serine/threonine kinase 11)
- HPGDS (hematopoietic prostaglandin D synthase)
- PITX1 (paired like homeodomain 1)
- MAD1L1 (mitotic arrest deficient 1 like 1)
- RFWD3 (ring finger and WD repeat domain 3)
- PRDM14 (PR/SET domain 14)
- BCL10 (BCL10 immune signaling adaptor)
- ALOX5 (arachidonate 5-lipoxygenase)
- ALOX12B (arachidonate 12-lipoxygenase, 12R type)
- DAZL (deleted in azoospermia like)
- MMP2 (matrix metallopeptidase 2)
- STK10 (serine/threonine kinase 10)

Score 0.1 to 0.3 (41):
- KITLG (KIT ligand)
- DMRT1 (doublesex and mab-3 related transcription factor 1)
- PIK3CD (phosphatidylinositol-4,5-bisphosphate 3-kinase catalytic subunit delta)
- BAK1 (BCL2 antagonist/killer 1)
- TFDP2 (transcription factor Dp-2)
- UCK2 (uridine-cytidine kinase 2)
- GAB2 (GRB2 associated binding protein 2)
- PPM1E (protein phosphatase, Mg2+/Mn2+ dependent 1E)
- TFCP2L1 (transcription factor CP2 like 1)
- ATF7IP (activating transcription factor 7 interacting protein)
- TEX14 (testis expressed 14, intercellular bridge forming factor)
- ZFPM1 (zinc finger protein, FOG family member 1)
- CENPE (centromere protein E)
- GATA4 (GATA binding protein 4)
- PDE8A (phosphodiesterase 8A)
- HNF1B (HNF1 homeobox B)
- TKTL1 (transketolase like 1)
- MCM3AP (minichromosome maintenance complex component 3 associated protein)
- CDKL2 (cyclin dependent kinase like 2)
- SLC25A44 (solute carrier family 25 member 44)
- GPR160 (G protein-coupled receptor 160)
- CLUL1 (clusterin like 1)
- ZNF638 (zinc finger protein 638)
- TIPIN (TIMELESS interacting protein)
- ZWILCH (zwilch kinetochore protein)
- RESF1 (retroelement silencing factor 1)
- ZFP64 (ZFP64 zinc finger protein)
- PKNOX2 (PBX/knotted 1 homeobox 2)
- LHPP (phospholysine phosphohistidine inorganic pyrophosphate phosphatase)
- BMERB1 (bMERB domain containing 1)
- ZNF257 (zinc finger protein 257)
- ZFP42 (ZFP42 zinc finger protein)
- LINC00662 (long independently transcribed non-coding RNA 662)
- AIFM3 (AIF family member 3)
- BCAR4 (breast cancer anti-estrogen resistance 4)
- GGNBP1 (gametogenetin binding protein 1 (pseudogene))
- TYMSOS (TYMS opposite strand RNA)
- PIK3CD-AS1 (PIK3CD antisense RNA 1)
- SEPTIN4-AS1 (SEPTIN4 antisense RNA 1)
- PRANCR (progenitor renewal associated non-coding RNA)
- LINC01859 (long independently transcribed non-coding RNA 1859)

Score below 0.1, mostly text-mined (153):
TP53, CSF1, SPRY4, AFP, AKT1, BCL2, CSF1R, AR, CSH1, CSH2, DNMT1, MDM2, MGMT, PIK3CA, PIK3CB, PIK3CG, POU5F1, PTEN, ITPRID2, TERT, TNF, XIST, RASSF1, CLSTN1, IGHV1-12,
PDE11A, MYOZ2, SLAMF7, MIR199A1, MIR199A2, POU5F1P3, POU5F1P4, ALDH1A3, APOBEC1, ARAF, ARF3, ALDH7A1, CCND1, BRCA1, BSG, CALCA, CALM1, CALM2, CALM3, CASP3, KRIT1, CCND2, TNFRSF8, ENTPD5, CD40,
CDA, CDH1, CDKN1A, CGA, CGB3, CYP19A1, DNMT3A, E2F1, ELK1, EPHB2, ESR1, ESR2, FHIT, FSHR, GCNT1, GDNF, GRB7, GSPT1, GSTM1, GSTP1, GSTT1, HLA-DRB1, HMMR, HSD17B4, HTC2,
JUP, KDR, KRAS, KRT7, MIF, MLH1, MRC1, MSH2, MSH5, MYCN, NFKB1, GNE, PEG3, PPARG, MAPK1, PSMD10, RAD51C, RAP1B, RAP2B, RHO, RLN1, RPE65, TBX1, TGFB1, TRAF2,
TRO, UVRAG, WT1, NR4A3, GDF5, TP63, ARHGEF7, PIWIL1, APOBEC3B, KIF20B, HDAC9, CKAP4, HSPA4L, SMUG1, AGO2, DNMT3L, A1CF, SPANXA1, TGCT1, ASCC1, RAB6B, TRIM44, PIWIL2, FBXW7, TDRD1,
SLC12A9, DAZ3, ADGRG6, CAMKMT, CLPTM1L, APOLD1, RAB1B, CGB5, CGB8, DNAAF1, RBM45, SLCO6A1, PIWIL4, NLRP7, OR10A4, GSTK1, DND1, MIR214, MIR223, MIR302C, MIR367, MIR371A, MIR383, MIR509-1, SPANXA2,
MIR1297, SPRY4-IT1, H3P40

Disease: Testicular Germ Cell Tumor
UMLS: C1336708
